# cdeficiency

Organism: Homo sapiens
Source: Enrichr library OMIM Expanded
Set type: genes associated with a disease
Resource: http://www.omim.org/downloads

Genes (90):
ADCY1, ADCY2, ADCY5, ADORA2A, ADRB2, AHR, AIP, AKAP13, APC, ARHGEF4, ARNT, AXIN2, BUB1, C2, C3, C4A, C4B, C5, C6, C7, C8A, C8B, C9, CAV1, CAV3,
CCND1, CD59, CD8A, CDK1, CDX2, CEBPA, CGA, CREB1, CREBBP, CRHR1, CSNK2A1, CSNK2A2, CTBP1, CTNNB1, CXCR2, DRD1, DRD2, EGFR, EP300, FOS, FUS, GIPC1, GNAI2, GNAQ, GNAS,
GTF2B, HDAC2, HMGA2, HNF1A, HNF1B, HNF4A, HSP90AA1, IGF1R, IQGAP1, JAK1, JAK2, KPNA2, LHB, LHCGR, MEN1, NCOR2, NFKB1, NHERF1, NR2F1, OPRD1, PIK3R1, PLAG1, POU2F1, PPARA, PPP2CA,
PRKACA, PTGIR, PTK2, PTPN13, PTPRK, PTPRU, RELA, RGS18, SMAD1, STAT3, TFAP2A, THRA, TSHB, TSHR, VIPR1
